Compounds and their targets, DrugCentral
Organism: Influenza A virus (strain A/Bangkok/1/1979 H3N2)

oseltamivir: Neuraminidase (P06818; pIC50 9.83; enzyme)
